ZKSCAN7 (Homo sapiens): relations recorded in MSigDB transcription factor motif sets

ZKSCAN7 has its expression controlled by ELK1; TCF3; TFCP2.